Organism: Homo sapiens
Source: miEAA, miRTarBase mature

microRNAs (27):
hsa-miR-7111-5p hsa-miR-6888-3p hsa-miR-3120-5p hsa-miR-6873-3p hsa-miR-1343-5p hsa-miR-345-5p hsa-miR-6817-3p hsa-miR-6818-3p hsa-miR-939-5p hsa-miR-4723-5p hsa-miR-4653-5p hsa-miR-4522 hsa-miR-593-3p hsa-miR-6895-3p hsa-miR-6870-5p hsa-miR-30a-5p hsa-miR-155-5p hsa-miR-125b-5p hsa-miR-3921 hsa-miR-301a-5p hsa-miR-4711-3p hsa-miR-6827-5p hsa-miR-301b-5p hsa-miR-5698 hsa-miR-7110-3p
hsa-miR-6812-3p hsa-miR-146a-3p

microRNA set: SLC9A3R2
